# PMC9528698-NIHMS1835045-supplement-Supp Table 49.xlsx-TTN control-Gene TTN

Organism: Homo sapiens
Source: Enrichr library Rummagene kinases
Set type: gene sets mined from supplementary tables of open-access papers
Resource: https://rummagene.com/

Genes (22):
FKBP5, EEF1A2, KLF2, EFNA5, TFEB, ANKRD1, TNNI3, SPON2, TPM1, GSAP, TXNIP, ETS1, ACTA1, NPPA, MYL2, HBB, NPPB, HBD, ACTC1, MB, LEF1, HMBOX1

Study: PMC9528698
